Organism: Mus musculus
Source: Gene Ontology annotations
Aspect: biological process
Evidence codes: IDA direct assay

Genes annotated directly (1):
- Rtel1 (regulator of telomere elongation helicase 1): involved in, IDA (occurs in chromosome, telomeric region; part of telomeric loop disassembly) PMID:22579284

GO term: DNA strand displacement
The rejection of the broken 3' single-strand DNA molecule that formed heteroduplex DNA with its complement in an intact duplex DNA. The Watson-Crick base pairing in the original duplex is restored. The rejected 3' single-strand DNA molecule reanneals with its original complement to reform two intact duplex molecules.
Identifier: GO:0000732
Synonyms: strand displacement
Parent terms: is a DNA metabolic process; part of DNA recombination
